Gene signatures from one study
Organism: Homo sapiens
Source: MSigDB 2026.2.Hs, chemical and genetic perturbations

44 genes: TLCD4, GNAT2, SCNM1, RABGGTB, FKBP5, PPOX, CUL2, SPRYD7, ACSS1, SLC19A1, LPIN2, TAF1D, H3-3B, PTPRCAP, CMPK2, C1QTNF12, BCAT2, TCEA1, LPIN1, MAP3K7, SLC4A1, CREM, ELOC, CEP89, TFDP1, GFI1B, MAPK8, NPTX1, LXN, PKP2, APLP2, GNA15, DESI1, HCFC1, S100A11, RCC1, IFI16, POLRMT, DTD1, ALDH1A1, SOWAHA, IL33R, ARL4C, TUT7
These are: Genes down-regulated in LSK cells (bone marrow) as a function of a QTL for the size of hematopoietic stem cell (HSC) population: comparison of congenic B.D. chr3 (BD, large HSC size) vs parental B6 strain (tiny HSC size). Source: Table 3S. Study organism: Mus musculus.
Set name: LIANG_HEMATOPOIESIS_STEM_CELL_NUMBER_LARGE_VS_TINY_DN

42 genes: JKAMP, FCER1A, FKBP1A, TUBA1A, SLFN12, MSR1, RASGRP2, GNB4, SERPINE2, ITGB1BP1, TLR6, S100A6, ICAM2, HSPA4, LRRN1, PGAM1, ELOVL2, ARHGAP9, IL1R1, TMEM141, PTTG1, MANF, NLRX1, HLA-DMB, SMIM7, PRTN3, BUB1, CDKN3, GNG12, ARF3, GBA1, SARAF, LYZ, LTV1, FADS1, F2RL3, DIO2, BEX4, GCAT, TMEM183A, ST6GALNAC4, GTF3A
These are: Genes up-regulated in LSK cells (bone marrow) as a function of a QTL for the size of hematopoietic stem cell (HSC) population: comparison of congenic B.D. chr3 (BD, large HSC size) vs parental B6 strain (tiny HSC size). Source: Table 3S. Study organism: Mus musculus.
Set name: LIANG_HEMATOPOIESIS_STEM_CELL_NUMBER_LARGE_VS_TINY_UP

16 genes: FCER1A, CEP89, TUBA1A, FADS1, GFI1B, GTF3A, RASGRP2, S100A6, MAPK8, S100A11, PTTG1, NPTX1, TLCD4, APLP2, SMIM7, LXN
These are: Genes changed in LSK cells (bone marrow) as a function of a QTL for the size of hematopoietic stem cell (HSC) population: comparison of reciprocal congenic strains D.B. Chr3 (DB), B.D. Chr3 (BD) and the parental strains B6 and D2. Source: Table 1. Study organism: Mus musculus.
Set name: LIANG_HEMATOPOIESIS_STEM_CELL_NUMBER_QTL

33 genes: ACSM3, APC, ARLN, ATP2A3, CD1D, CEP89, COTL1, CYTH1, DNAJA1, DOK2, GADD45B, HS1BP3, MAPK8, MCM3, NPTX1, NRSN1, PDCD7, POLG2, PTTG1, RAG2, RASGRP2, RRAGD, S100A3, S100A6, SAP18, SERPINI1, SLC9B2, SOCS2, TRAM1, TUBA1A, WDR45B, WDR48, WDTC1
These are: Genes down-regulated in LSK cells (bone marrow) as a function of a QTL for the size of hematopoietic stem cell (HSC) population: comparison of congenic D.B. Chr 3 (DB, small HSC population) vs parental D2 strain (huge HSC population). Source: Table 4S. Study organism: Mus musculus.
Set name: LIANG_HEMATOPOIESIS_STEM_CELL_NUMBER_SMALL_VS_HUGE_DN

40 genes: GFI1B, FCER1A, NPM1, APLP2, LXN, SMIM7, S100A11, GLB1L, GTF3A, CCR5, PRMT2IP, COX6B2, EIF4E, FHL2, PLSCR1, UBE2D3, STX7, GCLM, CHIA, ACADM, TFCP2L1, LYRM2, RXYLT1, TPM4, CLCN3, EIF3B, TLCD4, PAWR, IRF6, SCAMP1, AGRN, DYNLT2, MAT2B, FADS1, PLS3, ITFG1, SLC35D1, COMT, QDPR, GAS2
These are: Genes up-regulated in LSK cells (bone marrow) as a function of a QTL for the size of hematopoietic stem cell (HSC) population: comparison of congenic D.B. Chr 3 (DB, small HSC population) vs parental D2 strain (huge HSC population). Source: Table 4S. Study organism: Mus musculus.
Set name: LIANG_HEMATOPOIESIS_STEM_CELL_NUMBER_SMALL_VS_HUGE_UP

Publication: Liang Y et al., PMID 17220891
Abstract: We mapped quantitative trait loci that accounted for the variation in hematopoietic stem cell (HSC) numbers between young adult C57BL/6 (B6) and DBA/2 (D2) mice. In reciprocal chromosome 3 congenic mice, introgressed D2 alleles increased HSC numbers owing to enhanced proliferation and self-renewal and reduced apoptosis, whereas B6 alleles had the opposite effects. Using oligonucleotide arrays, real-time PCR and protein blots, we identified latexin (Lxn), a gene whose differential transcription and expression was associated with the allelic differences. Expression was inversely correlated with the number of HSCs; therefore, ectopic expression of Lxn using a retroviral vector decreased stem cell population size. We identified clusters of SNPs upstream of the Lxn transcriptional start site, at least two of which are associated with potential binding sites for transcription factors regulating stem cells. Thus, promoter polymorphisms between the B6 and D2 alleles may affect Lxn gene expression and consequently influence the population size of hematopoietic stem cells.
